euchromatin binding
Drosophila melanogaster, Gene Ontology annotations

Binding to euchromatin, a dispersed and relatively uncompacted form of chromatin.

Identifier: GO:1990188
Parent terms: is a chromatin binding
Aspect: molecular function
Evidence codes: IDA direct assay

Genes annotated directly (3):
- Tip60 (Tat interactive protein 60kDa): enables, IDA PMID:29654189
- su(Hw) (suppressor of Hairy wing): enables, IDA PMID:30514714
- HIPP1 (HP1 and insulator partner protein 1): enables, IDA PMID:30514714
